negative regulation of transmembrane receptor protein serine/threonine kinase signaling pathway
Sus scrofa, Gene Ontology annotations

Any process that decreases the rate, frequency, or extent of the series of molecular signals generated as a consequence of a transmembrane receptor serine/threonine kinase binding to its physiological ligand.

Identifier: GO:0090101
Synonyms: negative regulation of transmembrane receptor protein serine/threonine kinase signalling pathway
Parent terms: is a negative regulation of signal transduction; is a regulation of transmembrane receptor protein serine/threonine kinase signaling pathway
Regulates: negatively regulates cell surface receptor protein serine/threonine kinase signaling pathway
Child terms with annotated genes: negative regulation of transforming growth factor beta receptor signaling pathway (40); negative regulation of BMP signaling pathway (32); negative regulation of activin receptor signaling pathway (9); negative regulation of SMAD protein signal transduction (14)
Aspect: biological process
Evidence codes: IEA electronic annotation

Genes annotated directly (2):
- FSTL3 (follistatin like 3): involved in, IEA
- INTS9 (integrator complex subunit 9): involved in, IEA

Further genes annotated to more specific terms (70):
SMAD7, DACT2, TNFAIP6, WFIKKN1, SMAD6, CIDEA, UCMA, GDF3, SPRY1, NOTCH1, INHBA, NOG, SPRED2, DLX1, TGFBR3, CILP, LDLRAD4, HIPK2, CHRDL2, CHRDL1, NBL1, GPR155, GREM1, FBN1, STRAP,
SNX6, BCL9L, INHA, BAMBI, FBN2, EMILIN1, FAM89B, CER1, CHRD, SKI, NKX2-1, VASN, ZBTB7A, ERFE, ZNF451, USP15, SPRED1, OVOL2, IL17RD, ASPN, DKK1, TMEM53, VWC2L, SPRY2, WNT1,
SKOR1, FST, VWC2, SMURF2, ADAM17, SOSTDC1, STUB1, PMEPA1, CD109, ADAMTSL2, LOC100520248, SOST, TRIM33, SKIL, SKOR2, CRKL, HTRA3, WFIKKN2, LRP2, PRDM16
